Organism: Homo sapiens
Source: ChEA3 tissue library, all tissues
Content: genes co-expressed with the factor in samples of this tissue

Co-expressed genes (299):
MARCHF8, TENT5C, EPB41, DCAF12, TRIM58, SLC25A37, MKRN1, RIOK3, YOD1, BNIP3L, TCP11L2, FBXO7, SNCA, WDR26, WNK1, MBNL3, FECH, MXI1, TMCC2, ADIPOR1, SORL1, RNF10, SPATA20P1, OSBP2, ANK1,
BCL2L1, SMCHD1, RNF213, TBCEL, EPB42, IFIT1B, RNF11, MARF1, AHNAK, LRRK2, USP12, NCOA4, HERC1, AP000769.1, NATD1, GSPT1, UBE2H, KDM7A, HECTD4, LYST, IGF2R, SSH2, RBM38, LPIN2, AKAP13,
MIMS2, UTRN, PPP3R1, KAT2B, CR1, DMTN, TRAK2, MICAL2, ATM, XPO7, PPM1A, CTC-756D1.1, CFLAR, EP300, BACH1, SMG1, CPEB4, TRANK1, RPS20P31, STRADB, SPTB, HEMGN, GOLGA5P1, TMEM14EP, FOXO4,
MED13L, XK, PTPRJ, WDFY3, MYCBP2, SHOC1, YBX3, TSPO2, SEC14L1, PLXNC1, TRIP12, KAT6A, TLN1, DOCK8, RNF169, FHDC1, USP15, BLTP1, ARHGEF12, NIBAN1, TNS1, CREBBP, MACF1, ARHGAP26, BPGM,
NIN, DDX60L, SYNE1, PICALM, VPS13D, ZNF746, TRIM10, GMPR, RIPOR2, DOCK11, UBR2, RNF149, NOTCH2, SIAH2, CHSY1, XRN1, MXD1, KLF3, SESN3, RAPGEF2, TAS2R50, PIM1, OR2W3, NUDT4, SLC12A6,
DDX17, USP32, BMP2K, MTND5P24, MORC3, RGS6, INSYN2B, RBM33, UBXN6, TAL1, GVINP1, PCNX1, TUT7, LNPEP, MCL1, HIPK1, PTPRC, ERMAP, MARCKSL1P1, SLC6A9, VCPIP1, VPS13C, OPTN, KLF9, NCOA1,
OGFRL1, TMEM154, BOD1L1, KLF13, MAP2K3, SULF1, ZER1, SPTA1, E2F2, MAP3K1, HECA, MTPN, STK4, DDI2, ANKRD44, MPP1, USP24, FRY, AFF1, NUDT4B, NUDT4P2, SLFN14, PARP14, SPG11, ACSL1,
RANBP10, GPCPD1, ATXN1, HSPE1P18, CTB-133G6.1, SIK3, SPON1, MTMR3, APOL6, MARK3, JAK2, KY, RASSF2, SOS2, SMG1P1, KLHL21, KMT2C, TECPR2, IQSEC1, TET2, SP1, PDSS1P1, CHST15, TLR1, YPEL4,
MECP2, EHBP1L1, HBD, ARAP1, ZBTB34, TRAPPC10, HIPK3, FBXO30, HIVEP2, MTND5P32, STOM, EPC2, TET3, RP11-925D8.3, IL6R, RESF1, NAMPT, CDKN1B, DDX6, CHD2, MEGF9, INPP4A, DOCK5, NDEL1, FYB1,
RP11-123M21.2, TLR4, SYNE2, EIF2AK1, SLK, PHOSPHO1, SLED1, ERBIN, FCGR1BP, R3HDM4, RHOQP2, AC013264.1, DYSF, MAP3K2, NOTCH2NLA, NBPF10, AFF4, MED13, JAZF1, CREBRF, DENND5A, DOCK2, WDTC1, NFIX, RANBP3L,
BRWD3, HBM, MBNL1, FOSL2, ARHGEF2, ZNF592, UBR4, SPOPL, SPAG9, AHSP, ATP11B, KMT2A, KDM3B, STK40, IL17RA, KDM2A, JMJD1C, ATXN7, GLRX5, BIRC6, RTEL1P1, TLR8, SYNE3, KDM5A, UBAP1,
KIAA0232, TREML4, RAB3IL1, SLC22A23, CALCOCO1, CYLD, DENND3, LYN, MEFV, TMEM63B, NCF2, MYH9, GYPA, IQGAP1, STK11, DCHS2, ELK4, SOD2, MTMR10, IRS2, IRAK3, ADGRE2, KDM6B, FAM168A

Transcription factor: FOXO3 (forkhead box O3)
